aortic arch obstruction
Mus musculus, Mouse Genome Informatics, Mammalian Phenotype annotations of single-gene genotypes

any impediment or blockage causing a cessation or reversal of the normal flow of the blood through the aortic arch

Identifier: MP:0011676
Synonyms: transverse arch obstruction
Parent terms: is a abnormal aortic arch morphology

Genes whose perturbation gives this phenotype (1):
- Tab1 (TGF-beta activated kinase 1/MAP3K7 binding protein 1): Tab1<b2b449Clo>/Tab1<b2b449Clo>
